Organism: Danio rerio
Source: ZFIN single-gene phenotypes, by affected structure or process
Aspect: zebrafish anatomy

Genes whose perturbation gives this phenotype (8):
- atf5a (activating transcription factor 5a): (decreased amount) AB + MO1-atf5a ZDB-PUB-220302-21
- atp6ap1b (ATPase H+ transporting accessory protein 1b): (olfactory bulb development decreased occurrence) atp6ap1b<au82/au82> ZDB-PUB-150809-1
- cfap298 (cilia and flagella associated protein 298): (cilium paralysed) AB/TU + MO1-cfap298 ZDB-PUB-131108-21; (outer dynein arm absent) AB/TU + MO1-cfap298 ZDB-PUB-131108-21
- dnaaf19 (dynein axonemal assembly factor 19): (response to odorant process quality) dnaaf19<tn222a/tn222a>; jf5Tg ZDB-PUB-170104-8
- drc2 (dynein regulatory complex subunit 2): (cilium-dependent cell motility increased rate) AB/TU + MO1-drc2 ZDB-PUB-131108-21; (cilium-dependent cell motility decreased process quality) AB/TU + MO1-drc2 ZDB-PUB-131108-21; (cilium paralysed) AB/TU + MO1-drc2 ZDB-PUB-131108-21
- foxg1a (forkhead box G1a): (decreased amount) TL + MO1-foxg1a ZDB-PUB-080519-6
- foxj1b (forkhead box J1b): (non-motile cilium assembly decreased process quality) foxj1b<sq5719/sq5719> ZDB-PUB-240126-5
- golgb1 (golgin B1): (9+2 non-motile cilium malformed) WT + MO2-golgb1 ZDB-PUB-170527-6; (9+2 non-motile cilium malformed) WT + MO1-golgb1 ZDB-PUB-170527-6

Phenotype: ciliated olfactory receptor neuron
An olfactory receptor cell in which the apical ending of the dendrite is a pronounced ciliated olfactory knob.  The soma is located basally in the olfactory epithelium.
Identifier: ZFA:0009358
Synonyms: ciliated olfactory sensory neuron; ciliated sensory neuron
Parent terms: is a olfactory receptor cell
